Organism: Homo sapiens
Source: Harmonizome dataset HMDB Metabolites of Enzymes
Set type: metabolite
Association: protein-metabolite associations by manual literature curation
Measurement: association by literature curation

Genes (34):
APOA1, MGLL, PNLIPRP2, LIPC, CETP, LIPA, LIPG, LPL, CPT2, APOA4, CEL, PNPLA3, P4HB, MOGAT2, APOE, LIPF, PLB1, DGAT1, CES1, CPT1B, PNLIPRP1, MTTP, DGAT2, APOC3, MOGAT1,
MOGAT3, CD36, PNLIP, CPT1A, PNPLA4, APOA5, APOB, SLC27A1, LIPE

Set: TG(18:1(9Z)/22:2(13Z,16Z)/22:5(4Z,7Z,10Z,13Z,16Z))
Link: http://www.hmdb.ca/metabolites/HMDB50113
